Organism: Macaca mulatta
Source: Gene Ontology annotations
Aspect: biological process
Evidence codes: IEA electronic annotation

Genes annotated directly: involved in, IEA (8):
- PIK3CB (phosphatidylinositol-4,5-bisphosphate 3-kinase catalytic subunit beta)
- EMILIN1 (elastin microfibril interfacer 1)
- DAB2IP (DAB2 interacting protein)
- NR2F2 (nuclear receptor subfamily 2 group F member 2)
- ANGPT1 (angiopoietin 1)
- SPRY2 (sprouty RTK signaling antagonist 2)
- SEMA6A (semaphorin 6A)
- HRG (histidine rich glycoprotein)

GO term: negative regulation of vascular endothelial growth factor signaling pathway
Any process that stops, prevents or reduces the frequency, rate or extent of vascular endothelial growth factor signaling pathway.
Identifier: GO:1900747
Synonyms: down regulation of vascular endothelial growth factor signaling pathway; down regulation of vascular endothelial growth factor signalling pathway; down regulation of VEGF signaling; down regulation of VEGF-activated signaling pathway; down-regulation of vascular endothelial growth factor signaling pathway; down-regulation of vascular endothelial growth factor signalling pathway
Parent terms: is a negative regulation of signal transduction; is a regulation of vascular endothelial growth factor signaling pathway; is a negative regulation of cellular response to vascular endothelial growth factor stimulus
Regulates: negatively regulates vascular endothelial growth factor signaling pathway
